Organism: Homo sapiens
Source: Enrichr library DisGeNET
Set type: genes associated with a disease
Resource: https://www.disgenet.org

Genes (22):
APOE IFT172 GTF3C2 PCSK9 ZNF512 EPB41L2 LINC01266 SPATA31H1 ASB18 ABCA1 CELSR2 LPL CLMN CETP GCKR BUD13 SLCO1B1 LPA ABCG2 GPN1 ZPR1 DNAJC5B

Set: response to statin
